Organism: Mus musculus (genes given as human orthologs)
Source: Harmonizome dataset Allen Brain Atlas Adult Mouse Brain Tissue Gene Expression Profiles
Set type: tissue
Association: gene-tissue associations by differential expression of gene across tissues
Measurement: gene expression by in situ hybridization

High expression (474):
CHGB, IFTAP, RHOBTB1, ABHD15, PHTF1, TEX36, EMILIN1, APOH, XAF1, RHBDL2, VSIG10L, TSLIG2, ITIH4, UBE2C, ADORA3, IRX3, WASHC3, FBXW5, ANKRD16, PARP12, SPATA46, MRC2, UBE2L6, ARL9, IPO11,
HPSE, NAE1, SLC46A3, OAS2, SOCS4, PEX2, CYTH4, SYCP1, ZNF551, PIGN, TAF3, RIPOR3, BEGAIN, TRAM1, AWAT2, IHH, FKBP8, TSPO2, CERS2, LRCOL1, TAMM41, RAD54B, TOP1MT, PRKAG3, DOCK5,
MMS22L, NHEJ1, FITM1, UTP11, NOX4, NUP42, NSUN4, C2CD3, LDLRAD3, KCNK15, KLF15, KIF4A, PARP14, SLC6A20, ANTXR2, EFNA2, SUGT1, ITFG1, KRT79, C11orf86, PDCD2L, OR13D1, MAGEA10, PALM2AKAP2, UPK1A,
LRIG3, SERPINB7, IL18R1, NID1, KLHDC7A, TUBGCP4, GSTCD, ACTN2, FIRRM, USP18, RRH, POF1B, KLK10, INKA1, ERH, CYP20A1, CLEC4M, SPDEF, SERPINB13, PEG3, ZBTB12, KCNK5, SPIDR, SLC38A11, PLAT,
MYF6, DECR1, RSBN1, S100A3, ZFYVE26, MED1, TSEN2, ZMYM1, GPR39, CFAP119, ICAM2, CD177, CWF19L2, MMP10, NINJ2, TERF2IP, JMJD6, TCF7L1, S100A1, LRIF1, CST5, ANPEP, LOXL4, VGLL1, ZFP36,
TTC21B, PCGF3, HOXC9, NFE2L3, EIF4A2, C6orf118, BTBD6, CRYBB1, NPNT, COL4A6, TRMT44, ANKK1, TRAM1L1, RAB3GAP1, MFNG, TESPA1, HUS1, GPAA1, GATAD2A, PLIN5, IGDCC4, TNKS, UBD, TMX4, CSAD,
UPP1, ZMAT1, AOAH, H2BC18, ECM1, LY6G6D, EFCAB9, MRO, LILRA5, RPS20, PTHLH, SNRNP25, GJA5, RP1, VTN, WAC, NEK4, MBD5, NOL12, PTH2R, FOXR2, MRPL44, MAD2L1BP, TMEM267, GATA6,
OLFML3, RUFY1, TXK, SBK3, RBM8A, OR2AG1, PCDHGA6, PCDHGB5, AIRIM, SPINT1, RBM48, NCBP3, UNC45B, CATSPERD, C5orf46, DNAJC18, MYO1F, STYK1, VSIG8, LY6G5C, GYPC, PNN, LCP2, CFAP184, FAM90A1,
TOGARAM1, TRIM60, SH3BP2, PAX7, GATA4, TMEM101, MIPOL1, TPRG1L, GPR68, PHLDB1, C1orf185, NR6A1, ZDHHC16, WDR11, UBXN2A, MCOLN3, MEX3C, SF3B4, TMEM82, MGAT3, RPS19, CTR9, CD53, SLC26A11, YOD1,
UGT1A4, AP5B1, S1PR2, GPAT4, CCSER2, CDK1, SAMD4A, SP6, SARNP, LRRC19, COL1A1, OR5I1, SERPINE1, RPS4Y1, FKBP10, NR2E3, SEMA3D, ENTPD7, OR1M1, RINT1, ATP6V1B1, UGT1A1, ANGPTL3, THOC1, GIMAP6,
STK33, KRT7, FAM167B, FTO, ZNF711, IL33R, GIGYF2, GBP4, EDNRA, ITIH2, SLC43A1, KCNMB2, JHY, OARD1, CALCB, HEPH, FOXD1, UFM1, RC3H1, NOP53, SLC47A1, ERMARD, PGK2, ACSM2A, FHIP2A,
CSRP3, CFB, RPL7A, TEX56P, MYL9, INO80C, FER1L5, SCRG1, EIF2B1, GCGR, LOC730159, COL1A2, LRTM1, UBE3D, LTBP4, ZDHHC11, LONP2, EFEMP1, CXCR5, IL24, JMY, CD14, RNF40, RPP25, BEST1,
GSC, BARX1, RUNDC3B, LYG1, SDR16C5, ADA, PLA2G4E, PFDN4, SLC34A3, ARID4A, KIAA0825, ACHE, VEGFA, MCM5, P2RY12, MTA3, PRR16, COMMD9, CARD11, LRRC1, SLC6A12, CAVIN3, STX18, RPS6, PFN4,
GABRA3, RHOH, DRC5, ZMIZ1, C15orf40, DCAF17, LSM2, ITGAE, SNX4, UPK2, PLAG1, CRYGB, AEBP1, PTGER2, DRAXIN, FAM180A, UGDH, MYDGF, DKK1, RPE65, GJD3, LEMD2, TRNAU1AP, CTSE, SLC25A26,
ZFP82, C6orf120, SIMC1, COMTD1, RNASEH2B, CHAT, FRAT2, WNK4, LPO, ZNF212, DDR2, RNF4, NEUROD4, SPECC1, NUDT2, KPNA4, ADAMTS2, CD300A, TMEM174, ZFHX4, GLMN, ZNF646, ZC3H12C, SP110, KCTD11,
CNKSR1, PTPRE, TRPM8, MBD3L1, DENND1B, GALK1, ACSBG1, TADA1, NOTCH2, CENPU, LYZL1, ENAM, CHST9, MAP3K14, BMP2, H2AJ, UBAP1, SPCS1, RESP18, LOC100129520, TEX13A, ARK2N, THRAP3, PLCH1, SHB,
MGAT4C, MUM1, FNBP4, ANXA2, RHCG, SCN3A, LRP2BP, LRIG2, TIFA, MRGPRX1, PQBP1, RASIP1, EGFL8, LYPD5, ANKRD26, FAAP24, AHNAK, TEP1, SPIC, PAQR5, WNT3A, OR1B1, SRGAP1, MECP2, GPR119,
ZNF266, RPL6, HK3, MCAT, CCDC6, PKMYT1, SULT6B1, METTL16, MRNIP, SEPTIN14, RARS2, CD84, BMP5, CYSRT1, LIPK, GGH, PCID2, ARHGEF39, NAP1L5, SALL2, USP42, OSER1, NUFIP2, ZNF35, CNOT6,
GJB6, SLC13A1, PAX5, SGK2, NDUFS6, BNC2, SCAMP1, RILP, SYT4, HSF5, RALGDS, CPM, VWDE, PDE11A, SLAIN2, OR5J2, BLNK, CCDC82, GRK6, SERPINB12, ANKRD53, PCED1A, MLLT1, A4GNT

Low expression (501):
LRP2, RNF186, TBC1D32, BIRC3, TBX6, MARCO, BCL3, COLEC10, EOMES, CPA5, SPATA31G1, MCM4, SMIM23, BRIP1, CFAP299, LRRC34, GALNT16, RAVER1, CYP2U1, OR9Q1, TRPM1, SEBOX, ADAMTS6, ADRA2B, F13A1,
ZNF579, CFAP251, ATF1, CDCA7, PRAP1, WFDC5, CD300LG, TMEM54, ZC2HC1B, GABPA, TMEM220, C22orf23, CNTLN, TM7SF2, KDM4D, LYPD4, FANCI, RIPK3, GLT6D1, PCDH9, INHBA, NFE2L2, MALL, CABLES1, KCNH3,
DPY19L1, ZNF605, JAM2, CETN3, EPS8L3, LEFTY2, SIPA1L3, MIER2, ENTPD5, PHOX2A, REC114, SALL3, NPC1L1, NR5A1, APEX2, RIN3, MRPL50, QRFP, CPSF4L, ADGRF5, ADAMTS15, KIF18A, ZNF503, UPF3B, TRIP13,
BACE2, THADA, TOR4A, HES1, LIMD1, H3C15, CCDC134, ZW10, CD46, OR6N1, RPL30, DNAJB7, RASA2, TMEM121, PLAC8, CXCL2, PDE8A, LYPD3, TSSK4, COQ8B, CCNL1, HEBP2, TBC1D10C, PHF6, IFT140,
YBX1, TCTN2, SOCS3, TRPM5, ARL6, SLCO1B3, NDUFA7, GRHL2, MFSD2B, XKR5, CMPK1, PHF21B, LRRD1, SH3PXD2A, LRR1, ATOH8, EIF2S1, MORN3, PRRX1, ADGRG4, FILIP1, ADGRF1, OIT3, SLC10A1, CTDP1,
IBA57, PRSS50, VIPR1, GLTPD2, EPS8L1, CENPN, CFAP300, SLFNL1, MRPS23, BPIFB1, TYSND1, AARSD1, ASIC5, POLQ, PPP1R2, SLC25A32, SFT2D2, RABGAP1L, PEAK1, PXYLP1, PRPSAP1, TMEM266, SPMAP2, KDM5D, IGLON5,
CCDC122, PCDHGA2, ETFDH, TMPRSS7, SPAG6, UTP18, GALR2, TIGD4, FAM229B, DEPDC7, TAB2, SLC9A5, CYTIP, GUCY1B1, TRARG1, GPR19, PRKAB1, RAMP1, RFX3, EFHC1, ASTE1, ALX4, GDF5, MLLT3, IRF8,
FAM76A, AZIN1, PTGS2, GPRIN2, FAM53A, CCDC180, ACAP2, PLEKHM3, TFAP2D, MED10, SLC24A4, CAPG, WNT3, POU5F1, FOXG1, OR10V1, MLANA, LRRC57, CEP55, FABP3, DUSP14, IFT43, INHBE, NRM, CRPPA,
VRTN, FCF1, TRAF4, GFRA3, BYSL, PIGF, ZFP36L2, VHL, HMGXB3, SMG8, DUSP4, AANAT, ACTL6A, ASF1B, LSM10, CRHR2, TUT4, ADAM32, BSX, PLXNA2, PGLYRP3, OR10Q1, ALG9, PPP1CA, PLAAT5,
IL6R, SPN, ABHD2, ALDH1A3, CYP17A1, GC, BMP1, PER1, NALCN, PREX1, ZNF790, CPNE8, NUF2, ZNF628, NEU1, R3HDM4, ARPC3, GAS2L1, NXPE4, TBXT, SRD5A3, SELP, C1orf53, DNAJA4, ITGA1,
ME2, FMNL3, GPR61, NUDT22, SLCO6A1, TMEM40, SMIM5, FLRT1, TGS1, OMD, RNF121, SENP8, SEC16A, FAM117A, MORN5, CCL13, NAGLU, MMD2, MOB3A, PYY, PCDHB1, SHPK, SMCO1, CCDC185, METTL18,
PGLS, MARS2, ADORA2A, LAT2, JMJD8, ALOX12B, COL6A6, TTC29, DUSP9, LOC100130301, C10orf71, RLIM, TMC4, TGM5, AR, TRAK2, KRT81, ABCC8, HSF2, GNAI3, TTLL9, MAP9, ZNF729, NR2C2AP, CFTR,
ABHD14A, PPIL1, CLCA2, NOTUM, PIK3CG, SYDE2, ADAM17, OR4N5, QTRT1, CXCL16, DPY19L2, XCL1, PTPN1, CAPSL, SPRY4, ART5, PPFIA1, SH3BGRL, MFSD12, BRME1, PCLAF, B3GALT1, GALNT4, ATG7, DNAJC14,
FAM170A, MOSPD2, ESF1, C20orf96, TUBGCP6, CATSPER3, DAXX, PCK2, TADA2B, CYB561D2, EXOC7, KRTCAP2, RAB20, RSAD2, KIF21B, ADAMTS18, PLAUR, RCVRN, NIN, FZD10, PLEKHM1, SCTR, SLC35D2, RSPH3, RNF224,
TMEM237, ZNF277, BACH2, ILKAP, OR4E2, DNAJC17, BBS10, SSPN, TAAR5, SREBF1, LMF1, ZBTB24, INS, CRX, AASS, OS9, AP4M1, DNAH9, LRRTM4, AVPR1A, USP39, C16orf86, EDEM1, PAK1IP1, EMX2,
XPNPEP2, GPR142, MORN1, ALG6, SLC75A1, CDC14A, PCGF5, LILRB3, LMOD3, SNX6, STX11, TMEM161B, PRPF18, TMEM212, MAP3K10, L3HYPDH, LIPN, PPIH, P2RX2, ZNF395, LRRC8D, KLHL29, MSL3, FSD2, GIMAP4,
PSMD8, RALA, RPS6KA2, CDON, WDR64, HOXC13, LIG4, ABHD17C, ERICH3, RAPGEF6, ZNF799, GNG12, SSU72, PSORS1C2, ZC3H12B, DUS4L, PITX3, LENEP, ZNF560, GPC2, LEMD3, TNFAIP2, TSTD2, MRPL38, CUL5,
BLVRB, MINDY1, ALPK3, GSX1, TOGARAM2, CCER1, HS2ST1, TPP2, SHMT1, PJA2, ABHD12B, RAG2, TBX2, RAB12, ATP1B4, POC1A, IL36A, IMPG1, FSIP1, INTS12, STX12, VPS29, TMA7, RAB11FIP3, HIVEP3,
ZPBP, MRTFA, SLC22A3, PTK2B, IQCE, METTL21C, UFL1, PCNP, PHRF1, NEURL1B, TMPRSS3, ANKRD52, INSIG2, GRK1, PON3, MYLK3, DDIT4L, DTWD1, HYCC1, ASB14, VMA22, ONECUT2, UPK3BL1, UBQLN2, CCDC178,
PIWIL2, RAB44, STX3, OFD1, MRPS25, PM20D2, IL18BP, RAB39B, LYZL4, CLINT1, ZNF770, RHBDF1, TTC23L, APOM, MSH6, IL1B, ZFX, TMEM209, KRCC1, AKNAD1, KRT17, TNFRSF11B, HAUS6, ZNF474, MIXL1,
SYNPO

Gene list: superficial stratum of isLim
